Transcription factor: TGIF2LY (TGFB induced factor homeobox 2 like Y-linked)
Species: Homo sapiens
Database: ChEA3 tissue library, pancreas
Content: genes co-expressed with the factor in samples of this tissue

Co-expressed genes (300):
RBMY2JP, EIF4A1P12, COTL1P1, ADAM20P3, DDX52, CH17-431G21.1, B4GALT4, IGKV3OR2-268, RBMY1A3P, RNF17, HMGN1P9, MED14P1, SDR42E1P4, TMEM154, YWHAEP3, AC073464.4, RPL38P4, ASPH, OR9L1P, DEPDC1B, PLAAT4, ATP5F1AP1, ACTG1P13, ZNF702P, GSDMC,
RPL7P43, TGFB2, SDR42E1P2, RP11-64D22.5, MACC1, FUT8, NXNP1, LL0YNC03-29C1.1, CH17-8C20.4, AC090094.1, PLAU, TBC1D3, CCBE1, PSG3, RP11-103C3.2, HOMER2P1, DAZ3, ADAMTS3, SNAPC1, ATP5F1AP8, ST6GALNAC1, ITGB1, FAM166AP9, ARSJ, OR11J2P,
IGHV7-81, ATP5F1AP10, CT47A6, CCNG2, RP11-292K15.1, GPR32P1, AHCYP3, RP11-98P2.1, OFD1P3Y, OR5H1, FAM8A5P, OR5F2P, LINC01556, SDR42E1P3, MICC, KRTAP10-5, RP11-153F5.3, OR2J1, RCC2P1, AC010141.1, OR7E104P, CEND1P1, OR5I1, SACK1B, IGKV3-31,
EZR, RP11-10E6.1, RP6-29D12.2, FRRS1, OR11K2P, IGKV1OR9-2, OR10D5P, PTBP1P, RP11-228G3.1, IGHVII-78-1, CTD-2132H18.5, RP11-1360M22.10, ZNF736P9Y, AC007322.3, OR2T4, KRTAP10-4, SYNRG, BCAT1, CDY20P, RTKN2, TRBJ2-2, PAX9, FAM197Y4, PRR11, OR2G6,
IGHEP1, ELOA3DP, CNN2P3, RP11-632K21.7, FAM197Y1P, SMCP, AC097533.1, RP11-356M20.1, PHKG1P4, SCAND3, ZNF536, RP11-618N24.1, KRT19, DEFB106A, CTD-2613O8.1, RP11-492M19.3, INPP4B, OR9G9, RP11-656A10.1, RP11-164H5.1, RP11-341A22.1, RP11-132M7.2, HNRNPFP1, BLTP3A, SNRPEP8,
PIWIL1, RP11-47I22.4, RP11-434D2.9, AC140725.8, AQP5, RP11-726G23.2, RP11-115A15.4, MATN1, PSMC1P7, MICA, NET1, SVOPL, IGHVIII-13-1, RP11-321E2.6, OR10K2, RP11-52B19.8, RP11-361F19.1, OR5AP1P, TMEM156, AC008984.5, RPL5P19, RP11-373N22.4, EDN1, CH507-145C22.2, HMGB1P19,
MNS1, RP11-17M15.4, AXL, MYOF, OR4C15, NHS, CSPG4P3Y, OFD1P15Y, SMIM11P1, SPTLC2, VN1R31P, CPHL1P, WFDC6, KLHDC7A, AC124312.1, RARRES2P9, RP6-166C19.14, AC114973.1, OR6K2, TAAR4P, KRTAP10-8, RP11-307E17.11, AC009947.2, RP11-793H4.1, GUSBP10,
GS1-388B5.8, RP11-1396O13.15, TAF1D, HS6ST2, OR10AF1P, CXorf65, SLC39A11, GPC4, ADAM9, KRT86, ADAM19, OR1I1, RP11-758N13.3, OR2T6, GLRX5, RP11-618M23.1, NUDT4B, NUDT4P2, RP3-405J10.2, TOP2A, FAM204BP, FAM3C, RP11-735A19.2, OFD1P12Y, TPSP2,
CSAG3, OR9K2, OR10A4, USP9YP11, RP11-515E23.1, NUDT4, UBASH3B, RP11-167P23.2, GABRA3, OR51A2, OR2T7, AC012362.3, ASB10, TRBV30, IGHVIII-2-1, RP11-763B22.11, OR5M13P, AC126544.4, KB-288A10.17, RP11-203M5.6, AC004074.4, RP11-539D10.1, PSMC1P2, MTCYBP8, GCNT2,
MPZL2, S100A7P3, DUXAP6, AP000648.3, ANKRD1, RP11-419L9.1, RP11-16P20.2, AC124944.4, TUBB4BP4, TSPAN14, RNF225, TMEM107, RASA1, PRAMEF10, ABI3BP, NPBWR1, RP1-272E8.1, RP11-173M1.3, RP11-731D1.3, HMGB1P3, MAS1LP1, RP4-663N10.3, OR8H3, AC007967.4, FAM3C2P,
OR2T1, PEX12P1, F2RL1, SSX9P, EIF2S2P2, RP11-382A18.3, ATG16L1, FAM133CP, KRT89P, GUCY2EP, AC010141.8, GPR179, RP11-492C2.1, UBQLN4P2, FAM133A, PDCL3P6, TBC1D3G, SMUG1P1, DPF3, KRTAP1-3, AE000661.36, PLAAT3, FAM8A4P, USP17L11, RP11-401L13.4,
SLC6A14, FTH1P9, DUSP21, CUBNP2, AC008565.1, RP11-812E19.14, FAM74A3, PSMC1P9, ARF6, PCSK9, SUDS3P1, PRAMEF29P, RP11-471J7.1, OR4K3, FOXC2, GRB7, RP11-81M19.1, ARAFP2, TSPY2, DCBLD2, RP11-561G1.3, SCD, TRIM60P13, TSPY1, RP11-430A19.2
